SHP1
Saccharomyces cerevisiae, YeastEnrichr library PPI Hubs BioGRID 2018

Set type: interaction partners of the named gene

Genes (54):
TPK1 ATG8 SRP54 BFR1 PPZ1 RDS2 YPI1 PPQ1 PHO85 RAD16 YRA1 ATM1 SSZ1 RVS167 RSP5 CUZ1 DFM1 KIN28 CDC48 CTK2 GIS2 DOA1 SFL1 SSA1 RPA49
YGK3 PPZ2 OTU1 UBC FBP1 SDS22 NUT2 PTK2 HDA2 GLC7 PKH3 HMT1 DHH1 SSB2 LAT1 EST1 NAB2 SPT5 PKH2 TDP1 YJR098C TEM1 VTS1 HMG2 GCD7
YOR342C UBI4 UFD2 RPN11
